Organism: Homo sapiens
Source: Gene Ontology annotations
Aspect: molecular function
Evidence codes: IBA biological aspect of ancestor; IDA direct assay; IEA electronic annotation; ISS sequence or structural similarity

Genes annotated directly (2):
- CARM1 (coactivator associated arginine methyltransferase 1): enables, IDA PMID:15471871; ISS
- METTL23 (methyltransferase 23, arginine): enables, ISS; IBA; IEA

GO term: histone H3R17 methyltransferase activity
Catalysis of the reaction: S-adenosyl-L-methionine + (histone H3)-arginine (position 17) = S-adenosyl-L-homocysteine + (histone H3)-N-methyl-arginine (position 17). This reaction is the addition of a methyl group to the arginine residue at position 17 of histone H3.
Identifier: GO:0035642
Synonyms: histone methylase activity (H3-R17 specific); histone methyltransferase activity (H3-R17 specific); histone-arginine N-methyltransferase activity (H3-R17 specific); histone-H3R17 methyltransferase activity
Parent terms: is a protein-arginine N-methyltransferase activity; is a histone H3 methyltransferase activity
